Organism: Homo sapiens
Source: Harmonizome dataset HMDB Metabolites of Enzymes
Set type: metabolite
Association: protein-metabolite associations by manual literature curation
Measurement: association by literature curation

Genes (34):
APOA1, APOA4, APOA5, APOB, APOC3, APOE, CD36, CEL, CES1, CETP, CPT1A, CPT1B, CPT2, DGAT1, DGAT2, LIPA, LIPC, LIPE, LIPF, LIPG, LPL, MGLL, MOGAT1, MOGAT2, MOGAT3,
MTTP, P4HB, PLB1, PNLIP, PNLIPRP1, PNLIPRP2, PNPLA3, PNPLA4, SLC27A1

Set: TG(22:5(4Z,7Z,10Z,13Z,16Z)/18:0/22:5(4Z,7Z,10Z,13Z,16Z))
Link: http://www.hmdb.ca/metabolites/HMDB54933
